# cell proliferation in hindbrain

Organism: Danio rerio
Source: Gene Ontology annotations
Aspect: biological process
Evidence codes: IGI genetic interaction; IMP mutant phenotype

The multiplication or reproduction of cells, resulting in the expansion of a cell population in the hindbrain.

Genes annotated directly (2):
- sema3d (sema domain, immunoglobulin domain (Ig), short basic domain, secreted, (semaphorin) 3D): acts upstream of or within, IMP PMID:16971468
- zic4 (zic family member 4): acts upstream of or within, IGI with ZFIN:ZDB-MRPHLNO-080514-2, ZFIN:ZDB-MRPHLNO-080514-3, ZFIN:ZDB-MRPHLNO-080514-6 PMID:18191121

Further genes annotated to more specific terms (1):
gas2l3

Identifier: GO:0021534
Parent terms: is a neural precursor cell proliferation; part of hindbrain development
Child terms with annotated genes: cell proliferation in hindbrain ventricular zone (1)
